Myopathy mitochondrial cataract
Homo sapiens, Enrichr library Rare Diseases GeneRIF ARCHS4 Predictions

Set type: genes associated with a disease
Resource: https://www.ncbi.nlm.nih.gov/gene/about-generif

Genes (200):
ADAM15, RNF40, SMG5, GCN1, CAD, PSMD3, MDH2, HNRNPL, RRS1, HDLBP, MRPL12, MAZ, EIF4G1, CDK16, PHB2, MGAT4B, AP3D1, IMPDH2, TTLL12, CLPTM1L, PARP1, UPF1, NELFB, TKT, P4HB,
SND1, PES1, KIAA2013, TUFM, AFG3L2, TRIP6, AKT1S1, CARM1, DHX37, CYC1, SZRD1, NUP205, PLCB3, TMEM250, KIFC1, PIEZO1, MYBBP1A, UBE2S, NME2, ATAD3A, PRRC2A, TMED9, SMARCD2, CDC20, GIPC1,
DDOST, ICMT, SEC61A1, ELAC2, CLUH, DDB1, FKBP4, ZDHHC5, KHSRP, SLC27A4, CCT3, E2F1, ISOC2, BAG6, GTF3C1, TRAF7, NCLN, PRPF19, RAB1B, SLC25A1, SLC39A1, AP1S1, MYBL2, PDIA4, SLC39A7,
HDGF, WDR77, POLD1, ZMYND19, BSG, ALYREF, WDR5, PDIA6, CERS2, PGAM1, C1QBP, HSPA9, MCM4, VCP, CDC37, ALDH18A1, PA2G4, AHCY, THOP1, SHMT2, SNRPB, ZNF598, PSMD2, CCT7, MLEC,
SAPCD2, LRRC59, ETF1, SDF4, POLRMT, RPL8, SPAG5, COASY, PHB1, INCENP, EIF3C, PTPA, U2AF2, YKT6, APH1A, FLII, PSMD8, NOP9, MOGS, CCT4, SENP3, SRM, AKT1, SURF4, PTGES2,
PPP1R14B, SEC24C, SNRPA, ACLY, NOP14, CCT5, DDX54, NPM3, SF3B4, STUB1, KDM5C, UBA1, LONP1, NUP188, HNRNPUL1, MRPS34, XPO5, TOMM40, RANGAP1, NSUN2, EIF5A, TRAP1, BLTP2, RCC1, SMPD4,
NOMO1, NACC1, EIF3B, XRCC6, SKIC2, USP5, DUS1L, VARS1, RAB35, HNRNPF, MCM2, GPS1, IPO4, PABPC4, LMNB2, HNRNPAB, POLDIP2, PTBP1, STIP1, CCDC86, RER1, SLC1A5, ANKRD52, RPS2P5, EEF2,
DAZAP1, CALR, NOC2L, IRAK1, EIF4H, GARS1, PPM1G, RPN1, SLC25A10, SLC4A2, ENTR1, PRELID1, RCC2, PYCR1, MRPL37, HYOU1, GANAB, PPIA, SF3B3, SSRP1, TRIM28, ADRM1, PKM, PRMT1, RPL29
